Set: H3K9me3 mammary epithelial cell hg19
Species: Homo sapiens
Database: Enrichr library ENCODE Histone Modifications 2015
Set type: genes marked by a histone modification in a cell type, from ChIP-seq
Resource: http://genome.ucsc.edu/ENCODE/downloads.html

Genes (1999):
MIR3689B, TUG1, CNGA3, LINC00174, CCDC166, PACRG, CNTNAP2, LINC00460, ZNF544, ZNF2, LOC100131060, PCDHGA9, PKDREJ, LRRC38, MIR522, PRLH, LOC100289255, SNAR-F, MIR153-2, RIBC2, ZNF582, TMEM200C, MAMLD1, FEZF1, ADGRE4P,
DMRT1, MIR548I2, MIR4786, SNORD116-20, ALKAL2, HSPA8, ZFP2, BPIFB3, SQLE, OTX1, F7, CNTNAP5, CRIPAK, TIMM17B, LOC148145, KNDC1, UPB1, OLIG3, PPP2R2C, GHSR, DIO3OS, MIR1185-1, LOC284395, PRLHR, OR4F15,
OR4X2, CACNG3, ZNF542P, FLJ46361, CFP, KRTAP10-5, CIMAP1A, KRTAP22-2, TIGD7, LOC157381, MIR543, SMC1B, OR2L8, PGK1, REG1CP, DDX19B, CCL20, IGFL4, SLC66A1LP, MIR1193, UNC13C, KLHL35, MAGEA8, USP24, ZNF833P,
H2BC26, MIR663B, OR5AK2, KRTAP10-7, OR4K13, MYSM1, SLC41A3, ZNF100, RTL5, MIR658, DUSP5P1, LOC100526771, SUCLG2, UMOD, DLEU2, ZNF426, CCR2, NSMCE3, UNC13B, COX6A2, BCAP31, MIR526A2, ZNF117, LOC650226, TTC14,
LOC100287846, DNALI1, CDRT7, PIWIL1, DLGAP1, CACNG6, MYO1H, LOC285889, ZNF572, SNORD116-29, LOC147804, STT3B, PEG3-AS1, AJM1, ZIC5, MIR4297, VN1R5, SNORD31, HS3ST4, C6orf118, CASP2, SLC7A10, SNORD115-1, LOC503519, CDX4,
OR1F1, SNORD116-15, PRDM16-DT, PCDHB1, MIR3975, OR8U1, TBC1D3F, NKX3-2, SLC38A5, LOC100128714, TRIM64C, PROKR2, LOC389705, MIR4317, OR2C1, NKX6-1, ZNF140, HSD17B12, LOC100506497, ADAMTS2, ABCA11P, ACTG1, SPAG7, OR8U3, MIR890,
NXF5, BRD1, ZNF470, PHLDA1, H2BC10, MIR4290, LOC646278, LOC649330, LOC387895, CST7, NLRP5, CACNG7, CRLF2, ESRRG, FAM30A, MC5R, P2RX5-TAX1BP3, KIF25, LOC100129662, HNRNPKP3, GADL1, CYTH4, OR2W5, SYCE1, ZNF480,
OR4C15, ZSWIM7, ZNF550, LOC100506930, B3GALT6, TBX15, ZNF551, POM121L12, SNTG2, DEFB121, SNORD30, PCDHGA5, LOC100130954, EVX2, SNORD115-5, CCSAP, SHISAL2A, VN1R2, PCDHB8, DNASE2, POU3F3, ID2B, OTUD5, MIR4458, LINC00293,
MIR4718, PCDHGB3, CST5, ALLC, SNORD116-27, MIR1468, ADRB1, ZNF788P, EFNB1, C1orf52, DDIT4, ZNF610, PTGER4, RBMXL3, LOC100132273, EIF5A2, PRH1-PRR4, MIR127, LINC00317, AFF3, LOC339685, ISL1, CCDC181, MIR4289, TMPRSS15,
CARD19, LOC100129055, MIS12, NRBF2, CLEC4M, GAS1, PER3P1, ZNF836, SSTR5, LOC645949, GABRQ, MMP13, OR8K1, NPY4R, IL5RA, KLHL40, LOC100499194, FGFBP1, DUOX2, CARD11, PHF2P1, LRRTM4, LOC730159, RBP7, LOC730811,
KRT2, SNORD116-14, SHC2, FTX, LOC400654, EBLN3P, GAB4, SNORD116-26, SOX21, IL1A, LINC00159, MROH7-TTC4, ZNF177, ZNF555, MIR4480, LOC255025, LOC255512, ZNF493, ASIC2, C1orf35, TFAP2D, CD300LD-AS1, ZFP42, CACNG5, PLP2,
AIFM1, NLRP12, KRTAP4-6, FAM163A, KRTAP12-3, LOC148824, AKR1D1, FOXN2, FLNA, OR2T11, LOC340515, PCDHGA2, MIR4307, BPIFA3, LEF1, MIR770, ZNF781, GRIK2, ZNF107, MIR4634, POU3F4, PDE4B, MIR3202-2, SPAG6, MIR520C,
LINC00304, FAM9A, ZBTB40, SNORA65, SNORD116-21, BARHL1, LOC642236, HAND2-AS1, LOC100130950, OR1M1, KIR3DL1, BPIFB2, MIR1197, LOC286238, LOC154860, FSCB, ATP5ME, MIR651, POLE4, BNIP3, BPIFA1, ACYP2, F13A1, RNF187, UVSSA,
NLGN4X, MIR376B, CDR1, CDH9, PTPRD, MRPS24, SASH3, ANGPTL2, LOC284379, DUSP6, KRTAP10-8, ZNF518B, ZNF808, LOC284215, OR2T33, CYP3A5, THEM4, ZNF529, ZNF141, MIR4277, OR2W3, MIR134, ANKRD54, ZNF491, PLPP3,
ANKRD30BL, HEPHL1, CDIP1, MIR506, IFT70A, RPL10L, GLB1L3, PITPNC1, SYP, SNORD115-9, PARVA, TMED10P1, SYT13, SLC9A6, SNORD29, ZIC1, ZNF732, MAGEA10, GPR174, ZSCAN1, CSAG1, CCL2, RNF130, ZNF382, MAN2A1,
SLITRK4, ARAF, ROCK1P1, PMAIP1, SEMA4D, USP27X, ZIC2, OR5AP2, ZNF396, ZNF829, PCDHA4, BRSK2, SNORD116-18, LOC339822, DAP3, MIR320D2, RFLNA, HSP90AB2P, HAND1, BTN1A1, MOB3A, CRMP1, BPIFA2, SEMA3C, RGPD4,
CEP72, LCE3A, MIR300, KRTAP10-9, TAL1, OR5M11, SIGLEC12, H3C8, MAGEC2, ZNF560, SNRPN, ADARB2-AS1, POM121L2, ADCY2, ZNF677, LOC440970, KRT39, SPANXN4, OR4Q3, SLC6A1, OR2L2, PROX1, MAPK4, ZNF423, TEDC1,
NRBP2, MIR516B1, LMX1A, OR3A4P, LOC440563, MYCN, SNORA63, PCDHGA4, SNHG3, IQCF1, LOC641518, TRIM58, MIR539, FLJ36000, KIAA1143, TRIL, LINC00583, TIGD2, LINC00921, KRT72, MAGEB6, FRRS1L, KLF6, ST20-MTHFS, SPOP,
PPEF1, MIR891B, BARX1, P2RX5, ZNF557, SRPK3, LOC100130849, ZNF599, SRD5A2, ADA2, ZNF134, PRR20D, UNC93A, LRRN1, ADAMTSL1, OR2G2, ZNF154, KDM3A, PNMA3, ZNF75D, SNORD109B, ZNF510, ZNFX1, JAKMIP1, LINC00051,
HMGCS1, MIR3690, CHST7, OR4C11, PCDHGB1, KLRC1, SPRY3, SNORD72, CELSR1, ANKRD20A9P, PPP1R3F, MYH2, POTEA, TMPRSS4, RENBP, OR5AR1, PCDHB6, CXorf51A, LOC100631378, FEM1C, CCT8L2, CCND2, CCL1, SNORD107, MIR510,
DELEC1, LOC283761, FGF9, PEG3, SLITRK2, GPC2, LOC100288122, ZNF559-ZNF177, SPESP1, LOC282980, ELOA3BP, MIR892A, RHBDD1, CEP15, LOC100506050, PYGO1, PGBD5, MIR3914-2, ADARB2, GSX1, MTMR8, LINC01551, DLGAP2, OR2AK2, NLRP4,
GALNT9, PAGE1, ZNF449, ZNF133, SNORD12, ODC1, RPL12, ZMYM3, ZNF562, FANK1, MEI1, LOC100129520, LILRA2, MIR2392, KRT1, ZNF485, ZNF738, SHROOM2, XDH, MIR509-3, FLJ25363, AGPAT4-IT1, KRTAP4-12, LOC494127, L3MBTL4,
KRT14, TNC, HAND2, EOLA1, KRTAP6-3, KRTAP12-4, CDH4, NELL1, OR1L4, KRTAP6-1, TMEM268, ZNF284, OR5T2, ZNF416, RCVRN, MIR548F5, MIR548I4, MIR196A1, MCUB, SHH, MAB21L2, SNORD61, LINC00588, TUBA3C, PCDHB9,
VAC14, TMEM121, TAF1L, BARHL2, OR5D18, MIR105-1, GJC2, PORCN, ZFAS1, LOC153684, CLEC9A, ZNF345, MIR205, ZNF596, OR7G2, USP17L6P, ZNF569, LOC100130386, PCDHB7, TAFA5, ZNF571, GRM6, ANKRD30B, OR2T8, LOC100129345,
ZNF558, GJB5, RBMX, MIR514B, PCDH8, USF1, OR2T3, SNORD115-4, OR2AT4, PCED1A, DUXA, FOXI2, MGC12916, GPR31, KRTAP19-2, LOC339290, SATB2, MAGEE1, MIR766, MALAT1, VANGL1, LOC729506, FBXO39, LRRTM1, GBX2,
DEFB119, CBR1, FNDC3A, PASD1, SP9, ZNF577, MYH1, PCDHGA1, ALX3, DGAT2L6, ST6GAL2, OR5D14, NLRP6, TMEM132D, MAP2K3, OR8I2, DRD1, FLT1, PTPRT, PDCD1LG2, MRPL36, ZSCAN12P1, FAM47A, MTMR1, PURPL,
KLF14, GCSAML, SUMO3, SNORD116-25, LOC285593, OR10S1, ICE1, ZIM2, OR2M3, MC2R, LINC00308, TRIM11, ZFP92, HSP90AA6P, LCE3B, OR4L1, KRT3, LOC100129361, MAP7D2, SLC10A4, CD7, HCCS, NHLH2, SH3YL1, PTPRN2,
TUBGCP4, MIR595, LOC728752, GAB3, FBXL7, ZNF280A, RDH16, LOC284578, OR10AD1, FGF13, LOC100506433, ZNF506, GIMAP5, FBXL19-AS1, SNRPB2, WT1-AS, OR8K5, LOC255654, NSDHL, ZNF501, GYPC, MXRA5, ANKRD18B, MIR3201, ZIM3,
MIR3177, FAAH, CNTN4, TRAF3IP3, LOC441601, SNORD116-13, MIR518A2, ANAPC4, DUSP9, LOC339166, TOX2, EDA2R, CHMP3, RPF1, TMEM132B, OSBPL10, ZNF776, EMX1, ZSCAN18, IZUMO2, UTP25, OR5T3, LILRP2, ATOH1, KRT32,
LOC100130093, CRIP1, PCDH10, MYC, PLEKHG4B, ZNF549, REG1A, IQCF3, NRON, ULBP1, VSTM1, MIR519A1, SNORD116-24, DMRTA2, KDSR, ZNF717, CCL7, MIR4454, LOC442132, LOC100131496, CERS6, GPR101, TRIM51, OR8U8, GABRG3,
MIR23C, PRAME, XAGE5, PRR32, MVB12B, TNFRSF10B, MED7, C1orf94, ZNF418, MIR4291, LOC648740, LAS1L, LYPD5, TMEM233, OR5AS1, SDK1, ZNF682, GABRG2, ARX, TMEM114, DIP2C-AS1, MDGA2, SLFN12L, C8B, MECOM,
TRIML2, ZNF93, PRDM13, SNORA11B, B3GAT1-DT, OR4K14, HOXD8, LOC100506421, TMPRSS12, OR4D5, KRT34, SIRPB1, OR4F21, CRBN, NUP210P1, SNORD116-10, LOC100289211, MIR654, MIR4329, CNGA1, OR14A16, SNORD116-16, FOXN3, CD99L2, IGF1,
SNORD116-22, ZNRF4, GORASP2, PCDHA13, MYH4, ASB12, TRIM44, RNF144A, HOXC12, LINC03103, MTUS2, SLC25A5-AS1, PTGS1, LOC441666, SLC25A43, MAGEB16, PCDHB4, DPPA3, OR2M1P, RPL37, LOC100859930, GLOD5, PDZD11, NEXMIF, LOC100506810,
LOC154822, FMR1-AS1, PCDHGA12, BRCC3, ZNF454, LOC100101266, LILRA1, SLC15A1, ZNF772, ESX1, CSTF2, FOXB1, PHETA2, PCDHB12, CRELD2, FZD9, PCDHB5, CNTN6, FZD10-AS1, MCPH1, PRAMEF2, AA06, ZNF773, CDA, OGT,
SIX6, WT1, RUFY1, LOC727982, USP29, RND3, PCDHGC5, ESYT3, RAD23B, SUV39H1, MIR4666A, ALDH1A2, RARRES2, NKX2-4, ZNF512, LILRB4, MIR124-2, ZNF383, MIR205HG, CDH10, LEP, MIR3914-1, SRSF6, SCCPDH, MIMT1,
SNORD115-7, PCDHGA6, CAMK1G, ZNF878, DPP10, MIR1185-2, PCDHA2, ZNF765, KRTAP11-1, HSFY1P1, MCC, PPP2R3B, BPIFB6, MAGEA12, LOC100506994, CFAP46, RBM15B, OR2T12, ALX1, GYG2, ZNF566, MIR9-3, SLC34A2, CCR6, OR11G2,
MIR9-2, PHF21B, SNORD115-6, PCDHA6, ZNF724, TNR, HDAC6, ZNF844, RHOBTB2, OR4K17, LZTS1, ONECUT1, CST2, KLKP1, MEG3, TRIM17, KRTAP7-1, CBLN1, PALM2AKAP2, SIGLEC8, TRIM48, UNQ6494, KCNG2, SNORD109A, MIR376A2,
KBTBD7, ACTL8, SPHAR, FAM76A, KLF11, MIR378D1, ASTN2, LOC730091, SPATA31H1, LIN28B, ZNF702P, NXPH1, ZFP90, NWD2, NRN1, PCDHGA8, OR2L3, ZNF404, OR3A1, ZNF519, CDC27, GSPT2, AR, MIR105-2, PCDHGB7,
DCAF12L1, EBP, MIR3689D2, RXFP3, FOXO4, RBM10, MIR504, PQBP1, LCN9, ZNF37A, DLEU7, IDH3G, MID1, DCANP1, ERAS, ANKRD20A5P, SATL1, MFAP3L, CCL8, DUX4L4, RP9P, MIR4251, SDF4, H2BW1, UBE2S,
PRRG3, NCAM2, NHSL2, OLAH, PRAF2, H2AC25, MIR3910-2, FOXN3-AS2, KLHL34, LRIF1, HNRNPCL1, MIR514A2, MROH7, OR4B1, LOC151171, ZNF420, TREH, UTP14C, LOC729862, ZSCAN29, ADAMTS20, STEEP1, STXBP6, ZNF441, ZNF135,
ADGRD1, PDILT, IL38, LOC100128787, LOC400680, BTBD1, P2RY8, H4C8, SPANXN1, PICSAR, ZNF850, KCNA3, GABRA5, LOC285484, MIR514A3, OR14C36, ELF4, LOC646627, ZNF736, OR14I1, MYL5, LOC100128675, OPHN1, CXorf51B, KIF15,
MLNR, SOX30, HOXA9, KRTAP10-6, RPL39, B3GALT5, DNAAF6, RHOU, LINC00955, ZNF347, LOC730755, SLC45A2, ANKRD26P3, MIR9-2HG, SNORA69, BHLHE40, ZNF835, SCGB3A1, ZIC3, OR2T6, TSPEAR-AS1, EDF1, OR4F6, HNRNPA3P1, ZNF83,
LOC146481, SNAR-H, LOC100130700, ADRA2A, MIR514A1, NDUFS6, ZNF663P, LINC01559, ZFP41, OR5M9, DOK5, PDX1, VPS37B, KCNQ1DN, PEG10, SCGB2B2, MIR3612, OR2M5, ZNF75A, CXorf65, RALGPS1, MIR4260, ZNF461, OR4M1, MIR4764,
ZNF471, ATF3, OR5M10, EBF3, TRAK1, ZNF876P, OTX2, CHRNA7, MIR508, APEX2, DDX11L9, RPSA2, PWAR5, ACOT12, IL36B, MIR4776-1, NHLRC1, PCDHB14, ZNF440, ZNF563, KBTBD11, GNL3L, H3C6, MIR4711, MIR299,
MORC2, CCDC120, TIMD4, SULT1C3, BASP1P1, ZNF317, USP44, ITGB1BP2, SGCE, SNORA70, IAH1, ZNF606, MGC27382, ZNF735, PCDHGB8P, IKBKG, MIR758, SERPINA9, NLRP3, APOBEC3B, SNTB1, LOC100507127, SNORD28, PAPOLB, ZNF727,
TBC1D3, SNAP47, MIR3620, LOC100505715, ATP6V1C2, WWOX, NAA10, OBP2A, ZNF445, PAR4, ARHGAP4, HSD52, ZNF443, ZNF615, KIR2DL1, EBF2, RAB41, NDUFA13, NR2E1, ZNF429, SFTA3, ANP32D, LOC285084, SLC22A12, MLLT10P1,
RXRA, OR5T1, LOC283738, GPR143, MAPK9, UBE4A, CCK, PRR23B, IRS1, ZNF239, LOC641746, OR2M2, AKAIN1, ZNF280B, GABRE, LOC644554, ZNF793, ZNF879, CEACAM18, SBF1P1, MIR3664, LINC00470, ZNF790, LOC100506585, PNMA5,
OR11H6, DGKK, ZCCHC13, LOC100128398, C10orf53, LVRN, ZNF257, LOC653486, SNORD108, AFG3L1P, HSPA2, LOC100505964, MIR337, ROR2, ZFP14, TIMM10, MIR411, PTGDR, CECR3, SNORD116-11, NSG2, CYP4F35P, CALY, MIR548F3, LOC100506730,
FOXP3, HMX1, LAMB2P1, SNAI2, FERD3L, HSP90AA4P, SOX11, EIF4A2, MMP10, SLCO1C1, CCDC185, PCDHA11, GPC3, OR5W2, BCORL1, TMEM215, PIM3, MIR298, LOC284801, LOC100190940, MIR509-2, MIR4715, TBC1D8B, TRIM71, VAT1L,
LINC01194, MAB21L1, LOC728558, LSM14B, ZNF331, MTARC1, ZCCHC7, TAS1R3, LOC285441, ZNF630, DUOXA2, MIR4776-2, MCL1, LOC441455, LOC100134259, ZNF594, LOC100132215, TBX20, IDS, FABP6, NDUFB11, TBX19, ZNF496, LOC654342, LUC7L2,
MIR1276, MIR4273, MIR1301, TOR4A, MIR1324, OR7E156P, MIR4769, CD44, SNORA81, CYP4F29P, CALN1, MIR3128, ZCCHC3, CDPF1, LINC02393, DIO3, KCNJ15, PTPN3, ZNF761, MIR1297, FZD10, API5, CPA4, ZNF391, SCGB1C1,
USP51, PCDHGB5, LOC285370, AVPR2, MIR376A1, ZPBP2, LOC338862, C1orf74, KCNG3, SNORD115-3, SPANXD, PCDHA3, KIR3DX1, PPP1R2B, HS3ST3B1, SLC25A51P1, GSC2, SNHG1, LOC387723, IL9R, REG1B, YBX3P1, ZNF578, SPACA7, KRT7,
LOC339568, ZKSCAN7, ANXA2R, ZNF280D, SNX16, OR2T29, ZNF397, SNORD115-2, YPEL3, KIF4A, PCDHB18P, BDH1, LOC100132163, SLC10A6, PRAMEF11, NR1I3, AMOT, SEPHS2, PCDHB2, LOC147670, KRT5, HTR2C, RIOX1, PAEP, SH3GL2,
LOC619207, GABRA3, FOXB2, TRAF4, CD200R1L, MIR3687, RP1-177G6.2, OR8K3, PWARSN, FOXO3B, OR2Z1, PCDHA7, MIR643, RASGEF1C, KLHDC7A, FPR3, KRTAP19-8, SP8, ZSCAN30, RPL32, VN1R4, PIRT, PRR20E, CYSLTR2, OR4A15,
LINC02915, C1RL-AS1, LINC02897, NOX5, C3orf85, MIR329-2, IGSF9B, NPTX2, LHX1, MOV10L1, FTSJ1, CTBP1, MIR4264, ADGRA1, ZNF300, SHB, DEFB116, BDNF, LONRF3, MARCHF11, SHE, DUSP10, ZNF155, RIMS4, ZNF432,
ZNF137P, LOC648987, OR2T1, PRR20C, TAFA1, CXCL14, LOC648691, G0S2, LOC284408, ZIC4, FOXD1, ACSM5, PAX3, LRSAM1, CXCL6, CASC16, GADD45A, NEUROD1, OR4C46, CSF2RA, LINC02167, WNT9A, DKC1, SNORD116-23, SNORD116-12,
ATP9B, MIR518E, LOC154449, QKI, NT5C1B, KRABD1, MIR3689C, MIR655, GPR139, PCDHGA3, WAS, TAF7, PXDN, CRCT1, PRR23C, TCP10L3, EXO5, ADAM6, SIRPB2, ADAMTS12, LOC399708, LCN8, KRTAP5-6, SHISA3, CFAP144P1,
TFE3, LOC415056, TRANK1, FOXD3, CNGA2, KDM3B, NALF2, CDH6, ZNF671, LOC100507634, FLJ46257, MIR379, KIR3DL3, BGN, LOC100129138, LOC440900, ZNF121, HSD11B1, FOXG1, IL2RG, KHDRBS2, FGGY, SNAPC1, SLC13A5, OR2T2,
MIR3689E, ANXA2P3, ZNF415, FAM50A, LRRC4C, ACTN2, SWAP70, EIF2AK4, MIR4697, MIR541, AIP, DPPA4, INO80C, PLXNA3, LOC100287010, LOC100506172, SPIN4, OR2T10, MTM1, XCR1, ATP10A, ANKRD30BP2, OR8J1, STS, ZNF350,
BNC2, LOC285577, DDX11L1, ARF1, MYADML, KHSRP, ZNF502, PCDHB3, LOC440518, SNORD116-19, TMEM185B, ZNF847P, TNS4, PROB1, GJB4, OTUD6A, STAG3, GP1BB, KRTAP22-1, DOK2, MIR507, ZNF841, HOXD9, SLCO1B3, ZNF433,
GPR39, MEIOC, KIF19, HDAC4, CXCR3, REG3A, PRDM16, ZIK1, GRIA3, OR7E24, ZFP37, OR4A16, SFXN1, SCGB1B2P, TPTE2, ZNF568, DCAF17, TMSB10, LOC100288077, HEXIM2, PLEKHA5, SYT14, LOC100505967, VSX1, LMTK2,
EDN3, CDKN2A-AS1, D21S2088E, IZUMO4, DHX40, TECRL, LOC100289656, ZNF534, PCDHA5, KRT37, ZNF7, ZNF321P, MIR935, SPANXN3, LOC255130, LOC100507389, OCA2, H19, MIR3667HG, OR5D16, MIR154, ZFP3, ASCL1, DAB1, KRTAP8-1,
ADORA2A-AS1, BPIFA4P, HAUS7, CAMSAP1, PCP4L1, ZNF564, LINC02145, TMEM185A, C9orf152, PRKN, GLP2R, OR4C16, LOC645355, FAM47C, LOC440041, LOC285548, JUN, RANBP17, LINC01550, LOC100131434, OR5J2, ST20-AS1, MIR636, OR2T4, NKAPL,
YY1AP1, PPP1R2C, DORIP1, RNF32, GPR50, PCDHA1, ARHGAP6, KRTAP10-4, CST13P, CLEC3A, ZNF595, LOC100132707, DEFB131A, SNORD43, C16orf82, DPPA2, SYNGR3, REG3G, TPRXL, LOC100130581, SNORD116-17, RPL10, SLC35G5, FBXO25, BEND2,
SRSF2, PCDHA9, VGLL2, CXCL12, ZNF302, CCR7, PHYKPL, ANKS6, ESRG, SOWAHD, AGGF1, OPCML, MUC16, OR10H4, GSC, OR11H2, GAS7, LOC100507651, OR5D13, CCL11, ZNF536, RCC1, NAXD, ZNF419, GLRX3,
ARFGAP3, APCS, LOC392364, ZNF285, SLC7A3, SSTR1, CFAP90, CCNQ, ZNF567, MIR10B, CLEC14A, ALOX12P2, LOC100132352, VN1R1, OR2M4, CHEK2P2, TDRP, CPEB1, SOX7, MIR136, NPAS4, PCDHGC3, MIR509-1, JAKMIP3, ZNF573,
ZNF556, MIR656, NLRP8, MPP1, ZNF583, PAX7, TMED1, ZNF442, CMC4, PIEZO2, KIR2DS4, C10orf88, MTCP1, ELOA2, SNORD115-47, CCDC180, SHOX, OR2M7, ZNF530, TEKT4P2, LOC400940, MIR3689A, PAX9, IL36RN, SNORD139,
GABRB3, HLX, PCDHA10, AGBL1, PDE4DIP, OR2T35, ACTA1, PRR20A, RNF148, LOC729121, ACTB, FATE1, OR4K15, ZC3H12B, PCDHGB6, CENPBD1P, AHCTF1, C8A, DEFB115, FRMD1, FOXE1, OR1B1, ZBTB14, LILRA4, LINC01546,
NKX6-2, FLJ32063, PRR20B, ARHGAP39, SLCO1B7, TSSK6, MIR4750, PCDHGB2, OR2T27, ZNF792, NOS1, LHFPL1, PSMB7, MKRN3, SPANXN2, MIR223, PRAMEF1, DMAC1, SNORD12C, PJA1, ZNF527, PRDM2, MIR346, TDRD10, MTRR,
LOC284661, PAX5, ZNF514, BPIFB4, KIR2DL3, LOC285692, LOC401164, IFT88, SNORD115-8, DBX1, ZNF160, MIR384, LOC84856, LOC100505835, ZNF826P, LOC158696, GP2, SNORD116-28, ZNF528, LOC386758, MIR2114, GUK1, KLHL3, FMR1, MIR4278,
NALF1, SERPINE2, TRIML1, SNORD27, ASB18, UBQLN2, DNAH9, LOC646268, KIF2B, TAF4, MFSD11, ZNF816, ZNF880, OR2G3, ZNF570, PCDHA12, SNORD12B, P2RY4, LINC00158, MIR3689F, NAPSB, SPACA1, LINC00272, MIR3689D1, ZNF124,
TMSB4X, FASTKD3, AXIN2, KLHDC8B, PAR1, SLITRK3, OR2G6, DEFB118, OTP, OR7D2, LOC100128946, IGSF5, UBE2QL1, DCP1B, PCDHGB4, CERS5, CCL13, TBXT, LHX2, THBS1, SNORA56, ISL2, B3GALT5-AS1, CD5, LRRC3B,
ZNF860, MIR3648-1, ACTL9, LOC90499, HOXD3, FMR1NB, TBX22, TERT, MIR1178, MIR4770, PIM2, TPO, RBPJ, HOXD12, LOC100506757, TBX4, STK38L, NKX2-3, PCDHGC4, ZNF132, TMEM139, ADGRG2, RSAD2, OR2T5, SEMA6D,
ZNF439, PAX8, MIR2467, MIR767, DUSP22, YES1, MIR548F4, LAMB3, RBP1, MGA, LOC441177, LOC100505738, SNORD2, RPS6KA2, LOC100506195, MIR3916, SNORD115-48, LOC144742, KCNC3, OR4C3, C19orf18, ZNF845, OR2T34, RPA2, MYH8,
SLC3A2, SPATA31E1, LOC100533997, MIR663A, C3P1, UTP14A, XKR3, ERICH1, MIR3910-1, SHISA6, OR8J3, SIM1, EPB41L3, IRS4, MIR3976, AHCY, ANXA2, OR11H4, PDZD4, SPRNP1, LOC100130155, LOC100132526, BNC1, MIR4457, MIR380,
CTNNA2, HUNK, APBB1IP, FAM120A2P, LOC100507206, PIGG, MACROD2, HMGB4, MIR668, MIR718, DLX6, MIR329-1, LOC116437, TAB3, FLJ33581, ELFN1, HMGB3, OPN1LW, TP63, ZNF683, PRDM12, VPS16, TEX22, NUP62CL, PCDHGA7,
ZNF559, METTL8, AMN1, LOC440173, TASOR, KIR3DL2, PCDHA8, ZNF749, MCF2L, LEMD3, LOC100270679, C16orf78, TTC34, MIR520F, IKZF3, MSL3, ARHGEF9, MIR518C, C5orf47, AMER1, FMC1, NDUFA6, GLB1L2, FLT4, DMRT2,
FN3K, ZFP82, AKAP10, MECP2, LOC100130480, POU4F2, RBAK-RBAKDN, SFN, OR11L1, SOHLH2, LOC729678, HOXD4, OR7E5P, DCHS2, ERVV-2, NEAT1, ZNF737, ZNF540, BIRC8, SLFN13, SPRR4, ZNF492, CDC42BPA, HIF1A-AS2, XPO7,
PHAX, MAOB, MIR3202-1, ZFR2, IBA57, PRSS38, SNORA7A, IL31RA, MYO3A, NT5C1B-RDH14, SNORD26, SNIP1, MIR548AI, KRT6A, FRMD8P1, DERL2, MIR892B, TRIM59, ZNF138, ZNF525, MYEOV, MPPED2, OR10H3, GSN, CECR7,
MRPS14, OR6F1, MIR665, P2RX2, LINC00320, RPL3, SNORD25, PDPN, NOS3, DKFZp451B082, PI4K2B, ZNF813, SALL3, CPXM1, LINC00619, MIR3614, OR2C3, ZKSCAN2, PM20D1, MIR4272, MIR548Y, TNN, TNFSF11, ACP1
